channel regulator activity
Drosophila melanogaster, Gene Ontology annotations

Binds to and modulates the activity of a channel. A channel catalyzes energy-independent facilitated diffusion, mediated by passage of a solute through a transmembrane aqueous pore or channel.

Identifier: GO:0016247
Parent terms: is a transporter regulator activity
Child terms with annotated genes: channel inhibitor activity (8); channel activator activity (4); ion channel regulator activity (32)
Aspect: molecular function
Evidence codes: IBA biological aspect of ancestor; IDA direct assay; IMP mutant phenotype; ISS sequence or structural similarity

Genes annotated directly (6):
- Cam (Calmodulin): enables, IMP PMID:9363946
- CheB42a (Chemosensory protein B 42a): enables, IDA PMID:20195381
- inaF-A (inaF-A): enables, ISS PMID:17968007
- inaF-D (inaF-D): enables, ISS PMID:17968007
- Mid1 (Mid1): enables, IBA
- stg1 (stargazin-like protein): enables, IDA PMID:16818877

Further genes annotated to more specific terms (34):
- Sol1 (Sol1)
- Seipin (seipin)
- CG2121 (uncharacterized protein)
- qvr (quiver)
- Teh2 (tipE homolog 2)
- Teh4 (tipE homolog 4)
- MICU3 (Mitochondrial calcium uptake 3)
- THADA (THADA)
- Teh1 (tipE homolog 1)
- CG42541 (uncharacterized protein)
- Rgk1 (Rad, Gem/Kir family member 1)
- inaF-C (inaF-C)
- Mec2 (Mec2)
- Wnk (Wnk kinase)
- Stacl (Stac-like)
- Rgk3 (Rad, Gem/Kir family member 3)
- tipE (temperature-induced paralytic E)
- Rgk2 (Rad, Gem/Kir family member 2)
- CG33253 (uncharacterized protein)
- CG31358 (uncharacterized protein)
- MICU1 (Mitochondrial calcium uptake 1)
- CG3078 (uncharacterized protein)
- CG4928 (uncharacterized protein)
- inaF-B (inaF-B)
- Shab (Shaker cognate b)
- Dpp10 (Dipeptidyl peptidase 10)
- Nedd4 (Nedd4)
- Orai (orai)
- Stim (Stromal interaction molecule)
- Teh3 (tipE homolog 3)
- Slip1 (SLo interacting protein 1)
- CG14736 (uncharacterized protein)
- CG14644 (uncharacterized protein)
- Hk (Hyperkinetic)
